ITPKA (Homo sapiens): relations recorded in MSigDB transcription factor motif sets

ITPKA has its expression controlled by E2F1; EGR2; ESRRA; GTF3A; MAZ; RFX1; SP3; TCF3; ZBTB14.